Organism: Homo sapiens
Source: Harmonizome dataset DisGeNET Gene-Disease Associations
Set type: disease
Association: gene-disease associations curated from genetic association studies
Measurement: genetic association by data aggregation from genome-wide association and other genetic association studies

Genes (24):
- ABO (ABO, alpha 1-3-N-acetylgalactosaminyltransferase and alpha 1-3-galactosyltransferase)
- BTBD8 (BTB domain containing 8)
- CCL4 (C-C motif chemokine ligand 4)
- CCL4L1 (C-C motif chemokine ligand 4 like 1)
- CCL4L2 (C-C motif chemokine ligand 4 like 2)
- CCL8 (C-C motif chemokine ligand 8)
- COL3A1 (collagen type III alpha 1 chain)
- CPB1 (carboxypeptidase B1)
- CRP (C-reactive protein)
- CST3 (cystatin C)
- CXCL5 (C-X-C motif chemokine ligand 5)
- ELN (elastin)
- FBLN5 (fibulin 5)
- FBN1 (fibrillin 1)
- IL16 (interleukin 16)
- IL6 (interleukin 6)
- JAK2 (Janus kinase 2)
- MMP2 (matrix metallopeptidase 2)
- RBM8A (RNA binding motif protein 8A)
- SLC17A5 (solute carrier family 17 member 5)
- SPP1 (secreted phosphoprotein 1)
- TGFBR2 (transforming growth factor beta receptor 2)
- TNF (tumor necrosis factor)
- VWF (von Willebrand factor)

Set: Dissection Of Proximal Aorta
Link: https://www.disgenet.org/browser/0/1/0/C0578575
